Organism: Homo sapiens
Source: ChEA3 tissue library, muscle
Content: genes co-expressed with the factor in samples of this tissue

Co-expressed genes (300):
SEMA6C, DENND4B, CNKSR1, CAMK2B, CBX7, PROB1, DYRK1B, USP2, CACNG1, SLC29A2, NFIC, CACNB1, MAU2, MLXIP, EEF1A2, FHOD1, FHL3, COX6A2, ASB16, SYPL2, NEURL1, IPO13, ASB10, ADSS1, MLLT6,
SGCA, TRIM54, RXRA, RTN2, FXYD1, ZNF592, FOXO4, PDK2, STIM1, NFATC1, HIF1AN, KLHL38, TBC1D17, RANBP10, GYS1, ZNRF1, FBXW4, TMEM94, KCNT1, PPP1R1A, KCNA7, RGMA, TRIM7, TCEA3, WDTC1,
PACS2, SCN4A, CACNG6, SBK1, TFEB, CLUH, LRRC20, TRAPPC9, RNF123, GAMT, CRAT, RASA4, VPS4A, LBX1, SEMA4D, MAPT, ARAF, SCN1B, RNF10, TMEM201, SPEG, STAC3, THRA, CTDNEP1, PCIF1,
PHKG1, ZNF784, FYCO1, TMOD4, TADA2B, ARHGEF10L, DUSP26, DGKZ, DMTN, MAST2, MYLK2, UBAC1, KCNJ11, TMEM143, MAP2K7, CLCN1, CARM1, ART1, DCAF5, PLPP7, KIF1C, SH2B2, CARNS1, NFE2L1, PDE4A,
PNPLA7, UCKL1, PACSIN3, C19orf47, KCNJ12, ILRUN, ATP2B2, MAMSTR, OGDH, SRPK3, FAAH, SMTNL1, DVL1, LRRC14B, ANKRD23, TEF, TOM1, CRY2, TMEM52, ZNF76, POU6F1, C10orf71, TRIP10, BIN1, COQ8A,
TBX1, CHRNA10, EPS15L1, JPH1, CBFA2T3, CNNM4, TMEM38A, MAOB, EHBP1L1, CAMK2A, NOL3, RASD2, TNNC2, SMTNL2, PPM1J, ACADVL, ACHE, AKAP1, P2RY2, RNF157, RORC, SYNPO, ARX, CAND2, CUEDC1,
ECH1, PLA2G4F, NATD1, TRAK1, TCAP, TECR, MAPK12, USP19, PLCD4, CORO6, FOXJ2, TSPAN7, SLC24A3, PYGM, LDHD, MYOZ3, PTP4A3, SHISA4, ATP2A1, RPL3L, D2HGDH, HHATL, RASA4B, EEPD1, PLCD3,
TESK1, RPUSD4, MYH14, STAT5B, FLII, ACO2, ST3GAL3, TOB2, DNAJB6, UBE2D4, NFIX, CHCHD10, PEX5, IMPA2, STK25, MYADML2, MVB12B, HOXC10, GMPR, PFKFB1, PIP4K2B, VWA7, TLE2, ACADS, HSPB8,
MN1, SP2, PERM1, SLC25A42, AGPAT3, NLRX1, CELSR2, EXOC3, DIP2C, MACROD1, RMND5B, CIROZ, MYBPC2, ANK1, GPIHBP1, MDH2, CAMTA2, C22orf39, ARHGEF15, MBP, HADH, ALDH1L1, PRPF40B, TNNI2, DBNDD2,
SATB1, DUSP29, MAF1, POLL, DCAF8, PRKAG3, PEBP4, TOB1, ATP5F1D, SLC2A4, RSAD1, WDR62, RAD23A, FITM1, LINGO4, CMBL, ASB2, SLC38A3, NDRG2, ACSS2, ZNF853, HJV, DNAJB5, IDH2, KEAP1,
CFAP46, PRKACA, ZBTB47, CACNA1S, ZHX2, PARVB, NPEPL1, HAGH, MLXIPL, TNNT3, NKAIN1, PPP1R3F, PANK4, NMNAT3, INTS11, DYNLL2, CCDC69, ASB12, STBD1, ZNF865, LGI4, ADHFE1, FBXO31, ORAI1, CLIC5,
MYOZ1, SDHA, CRYAB, HEXD, ALDH5A1, NRDC, CASTOR3P, FEM1A, KANK3, ZNF423, TPM2, ZNF710, PGAM2, GPT2, CPT1B, CAP2, LMO1, RBFOX1, PGM1, HSF4, ALKBH5, MED24, GPT, MAP3K10, MRPL38

Transcription factor: MEF2D (myocyte enhancer factor 2D)
